Organism: Homo sapiens
Source: miEAA, miRTarBase mature

microRNAs (8):
hsa-miR-3925-3p, hsa-miR-4469, hsa-miR-371b-3p, hsa-miR-483-3p, hsa-miR-1825, hsa-miR-199a-5p, hsa-miR-199b-5p, hsa-miR-508-5p

microRNA set: TBC1D21
